DEFB107A (Homo sapiens): relations recorded in curated interaction databases

DEFB107A interacts with ADAM11 (BioGRID) [PMID 33961781]; CACNA2D2 (BioGRID) [PMID 33961781]; HSPA5 (BioGRID) [PMID 33961781]; IDE (BioGRID) [PMID 33961781]; ITGA4 (BioGRID) [PMID 33961781]; LEPR (BioGRID) [PMID 33961781]; MICA (BioGRID) [PMID 33961781]; SPIN1 (BioGRID) [PMID 33961781]; SPIN2B (BioGRID) [PMID 33961781]; SPIN3 (BioGRID) [PMID 33961781]; SUSD1 (BioGRID) [PMID 33961781]; ZZEF1 (BioGRID) [PMID 33961781].